TCF3 (transcription factor 3)
Homo sapiens, ChEA3 tissue library, urinary

Content: genes co-expressed with the factor in samples of this tissue

Co-expressed genes (300):
SPINDOC, SAMD1, DCAF15, TRIM28, CPSF1, ZBTB12, ARHGAP39, FAM171A2, RBM15B, FOXD1, MEX3D, STRN4, REXO1, ANKRD13B, DOT1L, PRR7, CTB-50L17.10, TMEM240, FGD1, SCAF1, LMNB2, SART1, RBM10, CSNK1G2, NACC1,
MLLT1, RAVER1, CIC, PHF13, WIZ, GMEB2, PTBP1, TMEM201, FBXL19, FBRSL1, PRR12, PRRC2A, H2AX, MAP1S, CTXN1, EHMT2, POLD1, AXIN1, ZNF865, PELP1, LLGL1, ZNF787, PIAS4, BRSK1, H1-10,
ILF3, ZCCHC3, NELFB, DUS3L, MTA1, ZNF579, SKI, TELO2, CEP131, GPSM1, SMARCA4, MBD3, MED25, SMPD4, ADAT3, KHSRP, SSBP4, BAHCC1, RBM14, HOXD11, DNAAF5, CASKIN1, CBX2, SF3A2, C2CD4C,
ZNF282, SRRT, HCFC1, RFX1, CCAR2, LRFN4, SCRIB, MED24, UHRF1, FZD2, FIZ1, MEX3B, TMEFF1, SETD1A, PRKCSH, ZNF574, FZR1, CHERP, SOX12, PRR36, FOXO3B, ADGRL1, BTBD2, NT5DC2, XRCC1,
IRF2BP1, MED26, SRF, MAP2K7, ZBTB17, DVL2, KIFC1, ARHGDIA, DENND4B, B3GALT6, MEN1, GNL1, FANCG, AP3D1, MEPCE, MAZ, RP11-424C20.2, CHTF18, XRCC3, INTS1, APBA2, CBARP, DDX54, NRM, NUP62,
GIT1, BAG6, WNK2, CBX8, DAXX, QSOX2, KLF16, FBRS, HNRNPA0, THOP1, MAML1, PPP2R3B, E2F1, GATAD2A, ZNF48, INTS15, BICRA, BRD3, ZC3H3, USP22, SMARCD1, ZMYM3, BRAT1, MED16, PRCC,
TBL3, CIZ1, CARM1, POLRMT, MAP2K2, ZC3H4, NOC2L, FSD1, ZC3H18, RCE1, CAPN15, RANBP3, DUSP8, MAST2, CDK11B, SMARCB1, TNRC18, SPSB4, RTN4R, P2RY11, PPP2R5D, YY1, SBF1, SGTA, KIF7,
GDI1, GBX2, ATXN7L3, PLK1, DYRK1B, U2AF2, ZNF777, ATN1, ZNF646, SIX5, DHX34, EMILIN3, DHX38, ANO8, ZNF296, GRIN3B, PHF19, XAB2, SNAPC4, EDC3, KIF22, ATXN2L, PANK4, DRD4, DHX30,
ANKRD11, EDC4, TAF6, BAP1, KMT2B, NCLN, GTSE1, APC2, CERS1, FRAT1, MARCKSL1, STK11, PAK4, SAMD11, CACTIN, CSK, HES4, KDM2B, CNTROB, GLI2, MAPK7, TYK2, VSTM2B, CTU1, CCDC97,
PHRF1, RALY, IP6K1, HNRNPL, TMEM39B, HNRNPUL1, PRMT1, NDOR1, LRRC4B, KLC2, PLPPR3, MIIP, LMTK1, SOX8, MAP3K10, ZNF703, ERCC2, MEX3A, TONSL, EFNA2, POLRMTP1, PSMD3, SF3A1, RECQL4, BCORL1,
DVL1, NAT14, PPRC1, CCDC102A, CTC-281F24.5, FOXP4, HIC2, LSM14B, FZD9, NUP188, CDC34, GTF3C5, ZSWIM9, CDK5R1, ZNF598, SH2B2, ARHGAP33, AC129492.1, ZNF219, UBQLN4, ZFPM1, LRP3, PKD1P6, DBN1, ABHD17A,
TROAP, AMH, INPPL1, INCENP, ZNF668, PKN3, ZBED4, CBX4, NCOA5, AP2A1, TNPO2, BCL2L12, LRRC47, VARS1, TIGD5, POLDIP3, SF1, PTOV1, UNK, SMIM45, ZNF316, KRI1, ELK1, WDR18, SF3B4
